# blood vessel morphogenesis

Organism: Bos taurus
Source: Gene Ontology annotations
Aspect: biological process
Evidence codes: IBA biological aspect of ancestor; IEA electronic annotation; ISS sequence or structural similarity

The process in which the anatomical structures of blood vessels are generated and organized. The blood vessel is the vasculature carrying blood.

Genes annotated directly (4):
- LOX (lysyl oxidase): involved in, ISS
- LAMA1 (laminin subunit alpha 1): involved in, IBA
- EFNB2 (ephrin B2): involved in, IBA; IEA
- GJA1 (gap junction protein alpha 1): involved in, ISS

Genes annotated directly: involved in, IEA (7):
- TGFBR2 (transforming growth factor beta receptor 2)
- RASA1 (RAS p21 protein activator 1)
- THBS1 (thrombospondin 1)
- SYK (spleen associated tyrosine kinase)
- CYP1B1 (cytochrome P450 family 1 subfamily B member 1)
- GDF2 (growth differentiation factor 2)
- SERPINF2 (serpin family F member 2)

Further genes annotated to more specific terms (137):
- A0A3Q1ME67
- ACKR3 (atypical chemokine receptor 3)
- ACVRL1 (activin A receptor like type 1)
- ADGRG1 (adhesion G protein-coupled receptor G1)
- ADIPOR2 (adiponectin receptor 2)
- AGGF1 (angiogenic factor with G-patch and FHA domains 1)
- AKT1 (AKT serine/threonine kinase 1)
- AMOT (angiomotin)
- AMOTL1 (angiomotin like 1)
- AMOTL2 (angiomotin like 2)
- ANG (angiogenin, ribonuclease, RNase A family, 5)
- ANGPT1 (angiopoietin 1)
- ANGPT2 (angiopoietin 2)
- BCAM (basal cell adhesion molecule)
- BLOC1S6 (biogenesis of lysosomal organelles complex 1 subunit 6)
- BMP4 (bone morphogenetic protein 4)
- BMPR2 (bone morphogenetic protein receptor type 2)
- C1GALT1 (core 1 synthase, glycoprotein-N-acetylgalactosamine 3-beta-galactosyltransferase 1)
- CALCRL (calcitonin receptor like receptor)
- CCM2 (CCM2 scaffold protein)
- CCM2L (CCM2 like scaffold protein)
- CD34 (CD34 molecule)
- CD93 (CD93 molecule)
- CDH5 (cadherin 5)
- CHRD (chordin)
- CLEC14A (C-type lectin domain containing 14A)
- COL18A1 (collagen type XVIII alpha 1 chain)
- CUL7 (cullin 7)
- DLL1 (delta like canonical Notch ligand 1)
- E2F7 (E2F transcription factor 7)
- E2F8 (E2F transcription factor 8)
- EDN1 (endothelin 1)
- EDN2 (endothelin 2)
- EDNRA (endothelin receptor type A)
- EFEMP2 (EGF containing fibulin extracellular matrix protein 2)
- EHD4 (EH domain containing 4)
- EIF2AK3 (eukaryotic translation initiation factor 2 alpha kinase 3)
- EMCN (endomucin)
- ENG (endoglin)
- EPHA2 (EPH receptor A2)
- EPHB1 (EPH receptor B1)
- EPHB2 (EPH receptor B2)
- FGF2 (fibroblast growth factor 2)
- FOXF1 (forkhead box F1)
- FOXH1 (forkhead box H1)
- GATA2 (GATA binding protein 2)
- GJA5 (gap junction protein alpha 5)
- GLMN (glomulin, FKBP associated protein)
- GNAI2 (G protein subunit alpha i2)
- GPLD1 (glycosylphosphatidylinositol specific phospholipase D1)
- GPR15 (G protein-coupled receptor 15)
- GREM1 (gremlin 1, DAN family BMP antagonist)
- HAS2 (hyaluronan synthase 2)
- HES1 (hes family bHLH transcription factor 1)
- HEY1 (hes related family bHLH transcription factor with YRPW motif 1)
- HOXA1 (homeobox A1)
- HOXA3 (homeobox A3)
- HOXA7 (homeobox A7)
- HOXB13 (homeobox B13)
- HPGD (15-hydroxyprostaglandin dehydrogenase)
- HPSE (heparanase)
- IGFBP7 (insulin like growth factor binding protein 7)
- ITGA5 (integrin subunit alpha 5)
- ITGAV (integrin subunit alpha V)
- ITGB1BP1 (integrin subunit beta 1 binding protein 1)
- ITGB8 (integrin subunit beta 8)
- JAG1 (jagged canonical Notch ligand 1)
- JMJD6 (jumonji domain containing 6, arginine demethylase and lysine hydroxylase)
- KDR (kinase insert domain receptor)
- LDLR (low density lipoprotein receptor)
- LEP (leptin)
- LEPR (leptin receptor)
- LOC512869 (ring finger protein 213-like)
- LOXL2 (lysyl oxidase like 2)
- LRP2 (LDL receptor related protein 2)
- LRP5 (LDL receptor related protein 5)
- MCAM (melanoma cell adhesion molecule)
- MED1 (mediator complex subunit 1)
- MEIS1 (Meis homeobox 1)
- MEIS3 (Meis homeobox 3)
- MIA3 (MIA SH3 domain ER export factor 3)
- MMRN2 (multimerin 2)
- MYH9 (myosin heavy chain 9)
- MYLK (myosin light chain kinase)
- NAXE (NAD(P)HX epimerase)
- NDNF (neuron derived neurotrophic factor)
- NOG (noggin)
- NOTCH1 (notch receptor 1)
- NOTCH2 (notch receptor 2)
- NPPC (natriuretic peptide C)
- NRARP (NOTCH regulated ankyrin repeat protein)
- NRCAM (neuronal cell adhesion molecule)
- NRP1 (neuropilin 1)
- NRP2 (neuropilin 2)
- NRXN1 (neurexin 1)
- NRXN3 (neurexin 3)
- NUCLEOLIN (nucleolin multifunctional protein)
- OTULIN (OTU deubiquitinase with linear linkage specificity)
- PANK2 (pantothenate kinase 2)
- PDCL3 (phosducin like 3)
- PDGFA (platelet derived growth factor subunit A)
- PDGFRB (platelet derived growth factor receptor beta)
- PGF (placental growth factor)
- PIK3R3 (phosphoinositide-3-kinase regulatory subunit 3)
- PKNOX1 (PBX/knotted 1 homeobox 1)
- PLXND1 (plexin D1)
- PRCP (prolylcarboxypeptidase)
- PROK2 (prokineticin 2)
- PROX1 (prospero homeobox 1)
- PTK2B (protein tyrosine kinase 2 beta)
- PTPRB (protein tyrosine phosphatase receptor type B)
- RAMP2 (receptor activity modifying protein 2)
- RASIP1 (Ras interacting protein 1)
- RECK (reversion inducing cysteine rich protein with kazal motifs)
- RSPO3 (R-spondin 3)
- S1PR1 (sphingosine-1-phosphate receptor 1)
- SAT1 (spermidine/spermine N1-acetyltransferase 1)
- SCG2 (secretogranin II)
- SEMA3E (semaphorin 3E)
- SIRT1 (sirtuin 1)
- SLC31A1 (solute carrier family 31 member 1)
- SMAD7 (SMAD family member 7)
- SOX17 (SRY-box transcription factor 17)
- SPRED1 (sprouty related EVH1 domain containing 1)
- SRF (serum response factor)
- STRA6 (signaling receptor and transporter of retinol STRA6)
- TBX2 (T-box transcription factor 2)
- TBX20 (T-box transcription factor 20)
- TCF21 (transcription factor 21)
- TEK (TEK receptor tyrosine kinase)
- TGFB1 (transforming growth factor beta 1)
- THY1 (Thy-1 cell surface antigen)
- TMEM201 (transmembrane protein 201)
- VEGFA (vascular endothelial growth factor A)
- VEGFB (vascular endothelial growth factor B)
- XBP1 (X-box binding protein 1)
- YWHAZ (tyrosine 3-monooxygenase/tryptophan 5-monooxygenase activation protein zeta)

Identifier: GO:0048514
Parent terms: is a tube morphogenesis; part of blood vessel development
Child terms with annotated genes: angiogenesis (111); vasculogenesis (19); artery morphogenesis (25); venous blood vessel morphogenesis (5); coronary vasculature morphogenesis (4); retinal blood vessel morphogenesis (2); glomerulus vasculature morphogenesis (4)
